Organism: Homo sapiens
Source: ChEA3 tissue library, liver
Content: genes co-expressed with the factor in samples of this tissue

Co-expressed genes (300):
XPO6, SSRP1, ISL2, HNRNPLP2, GEMIN5, LRP8, UBE3C, SMG8, LMNB2, CCDC138, DHX40P1, TTL, EEF2, PSME3, PES1, KHDRBS1, MCM3, CIMAP1D, RPSA, DHX37, PUS7, CAMSAP1, CAD, NUP188, ABL1,
LSM14B, GART, KPNB1, UBE2M, NDC1, UHRF1, RPL4, DNAAF5, QSOX2, SENP3, SLC25A12, KDM1A, CCT4, ADCY3, JAKMIP3, LRP11, NCS1, WDR4, NCAPD2, EIF3B, MTHFD1L, CCT7, ABCC1, RPTOR, GPR156,
RGS20, FBXL16, IPO7, DLX4, SNRNP200, PRPF6, EIF4G1, NUP93, IRAK1, TEKTIP1, DNAJC5, RABL6, LRFN4, GTF3C4, CHAF1A, SBK2, STK32C, GLIS1, RAVER1, ECPAS, RP11-424C20.2, CEP55, NOM1, GEMIN4, HCN2,
GTF2F1, EFTUD2, SF3B3, IMPDH1, ZFP91-CNTF, CSE1L, YBX1, SLC16A3, DCTN1, DHX33, IPO5, POLR3D, FNDC10, POP1, LLNLR-271C9.1, RFWD3, SLC9A5, ALYREF, ABCF2, INTS13, NACC1, LONP1, HNRNPA3P10, NCR3LG1, INCENP,
TICRR, EEF1A1, PRPF8, TOMM20, SSR4P1, PPM1G, RRP1B, SYDE1, NIBAN2, GPRIN1, PODXL2, TMEM250, HNRNPR, HOXC9, RSL1D1, TKT, SEPTIN9, SMYD5, UBE4B, RP11-564D11.3, AP3B1, ERCC2, RNF145, CNTNAP1, CDC6,
MCM2, TSR1, CIZ1, EVI5L, PSMB7, NPM1, TRIP13, MNX1, CTC-281F24.5, CCAR2, ANKRD13B, THRA, LMNB1, NSF, RP11-29H23.5, TEAD4, DYNC1H1, EPOP, EPRS1, CAPRIN1, SLC7A5, PDCD11, TPX2, RP4-785G19.2, SET,
PTPRS, NOLC1, LRRC23, ZFP69, SERBP1, FBXO41, FLNA, PGAM5, WDR47, FANCA, HSD17B1P1, PRDM12, ZNF572, IFT56, TRIM28, TCOF1, SOX12, C4orf46, CDCA4, GBX2, POLR1B, ZFP64, PFAS, FAM171A2, E2F7,
CTB-50L17.10, EIPR1, RP1-290F12.3, AC243687.1, EIF2D, POLR1A, RP11-73M18.2, RBM15B, FOXL2, GNA12, SMIM45, DDX23, CDC25B, RHOT1P1, KIF7, GRIN2D, NUP205, PRPF19, MYO10, GTF3C1, PSRC1, KIF20A, TMTC1, FAM120A, PLEKHG4,
RPLP0, CBX2, NUCLEOLIN, RFXANK, MTA2, SBK3, PHF19, AP2B1, PLCD3, AURKA, XXYLT1, NCOA5, HSP90AA4P, NLE1, SH3GL2, RP11-490H24.5, LRPPRC, AC007229.3, DAZAP1, AL034550.1, PKM, RPL7A, FXR2, XRCC6, FAF1,
NCOR2, SH3GL1, NKX3-2, PRR11, NXN, MMP17, UBE2MP1, MPP2, SYNC, GET3, RBMS2P1, TIMELESS, RNF25, TRIM65, FKTN, CCT5, POLDIP3, CYCSP6, SMC1A, NELFB, CTB-158E9.2, HSPA4, DIDO1, RP11-674I16.2, MYBL2,
PRMT1, PCMTD1P7, ENTR1, NF1P12, DHX8, FOXM1, RP11-257I8.1, ADGRB2, PSMD2, BBS7, MSH2, RP11-216L13.21, RACGAP1, RPS18P1, DPF1, RP11-455B2.9, RNF20, SNX12, TP53BP1, GSPT1, AP000721.4, CTD-2647E9.1, MEIS3, GMEB2, SLC1A5,
UCK2, CSDE1, SUPT16H, NCAPG2, ELF4, UBTF, RP11-446E9.1, TLCD3A, RTF2, TSSK5P, HASPIN, KIAA1549, HDLBP, MAP6D1, YARS1, FEM1AP1, SLC6A8, KREMEN2, ATAD3A, ZMYND19, B4GALT2, MASTL, RP11-700P18.1, CHRM4, DMRTA2

Transcription factor: TCFL5 (transcription factor like 5)
